Organism: Homo sapiens
Source: GeneSigDB
Tissue: Pancreas
Study organism: Human
Platform: Custom cDNA Array
Source paper: PMID 14767473, SuppTable11

Genes (239):
THBS2, SNRPA1, CMTM3, KRT6A, VANGL1, EPHA4, IGHG3, IFITM1, PYCR1, GIPC1, KIF2C, OAS1, TPCN2, TRIB2, HMOX1, PREP, ACIN1, IGFBP2, IFI27, MOCS1, PRKAR1B, TK1, ATP6AP1, SEC23A, SFN,
ANAPC7, MTIF2, PRPS1, RPL39L, RCVRN, EPB41L2, MXRA5, LOXL2, AHNAK2, ENC1, IL1R2, NCBP1, PFKFB2, ACTB, HNRNPH2, MED23, RGS5, HTRA1, HDGF, BIRC5, TSPAN1, NCOA6, C1S, PKP3, TIA1,
OLFM4, ALYREF, SLC2A1, PPIG, MMP9, SNRNP27, CDH3, MGAT2, GPR107, USP54, IRF8, PPP2R5A, ARHGDIB, BMI1, FSCN1, CKS1B, PADI1, SDHC, TRHR, FBF1, RBMS1, CLEC14A, SPARC, MPG, TRIM29,
ST3GAL1, SELENOW, NSD2, CHMP1A, TMPO, LMO4, PODXL, TCEA1, PCSK6, GYS1, RNASE1, CNPPD1, IMPDH1, MICAL2, GATA3, GRN, TMEM45A, OAT, BUB1B, DAO, SLC26A3, MBOAT2, NOP58, CHST15, ADAM8,
S100A11, P4HA1, GOLGA3, AP3B1, ICMT, UFL1, ISLR, CELSR3, CSNK2B, BICDL1, RNF186, HOXB7, HPCAL1, CD2AP, H2BC21, STT3A, GALNT6, DAAM1, ATP8A1, PSCA, ASAP1, NAV2, WFS1, MUC13, AIM2,
CYCS, UBE2C, NCOA3, SLC12A2, AK4, REG4, PDK1, STMN1, ANXA6, ZCCHC2, U2SURP, GNAZ, RAB2A, PPM1B, GMDS, SLC20A1, SEC23IP, UBE2D2, COL1A2, MMP11, PCLAF, NQO1, MECOM, FN1, PCDH1,
IDH2, PIM1, TAGLN, GALNT2, ABLIM2, TSPAN14, MGST1, ATP2B4, S100P, NDUFS5, AL109749.1, GSDMD, CEP55, DEDD2, CLMB, ANLN, CFB, TK2, PTBP1, CNNM4, UBE2S, WFDC2, CALD1, SMC4, INTS13,
CSNK1A1, COX8A, EFEMP2, CYP2S1, ATP1B3, AGO4, TNPO1, ELF4, RETSAT, LHFPL2, SLC33A2, SNRPE, NHS, VRK2, PIGC, ZNF134, TMBIM6, PCP4L1, UQCRB, DDX39A, LIME1, USB1, COL6A1, PLEK2, AHSG,
APP, CKS2, SLIRP, PLAU, CDC20, KCNA5, ERH, LCP1, SCD, PI3, SRD5A1, HMGA2, UBE2I, CD83, PPIC, IK, PSMB3, HECA, MYBL2, GPRC5A, TMSB10, AHSA2P, NECTIN1, DDX21, FXYD3,
LARP1, FOXM1, VCAN, ITGB2, COL3A1, PRC1, ADM, FYN, RNASET2, RPS29, COL1A1, UGT1A1, HYOU1, FAM162A

Signature: Pancreas_Nakamura04_261genes
Supplemental Table1  A list of up-regulated genes
